Organism: Arabidopsis thaliana
Source: Gene Ontology annotations
Aspect: molecular function
Evidence codes: IDA direct assay; IEA electronic annotation

Genes annotated directly (1):
- AAS (Pyridoxal phosphate (PLP)-dependent transferases superfamily protein): enables, IDA PMID:21284755; IDA PMID:23204519; IEA

GO term: phenylacetaldehyde synthase activity
Catalyzes the reaction: L-phenylalanine + O2 + H2O + H+ = 2-phenylacetaldehyde + H2O2 + NH4+ + CO2.
Identifier: GO:1990055
Parent terms: is a carboxy-lyase activity
